# multi-pass translocon complex

Organism: Xenopus laevis
Source: Gene Ontology annotations
Aspect: cellular component
Evidence codes: IEA electronic annotation; ISS sequence or structural similarity

A protein complex that mediates the insertion of multi-pass transmembrane proteins into endoplasmic reticulum (ER) membrane. Substrates enter via the lateral gate of the Sec61 translocon. The complex comprises the GEL subcomplex (composed of RAB5IF/OPTI and TMCO1), the BOS subcomplex (composed of NCLN/Nicalin, NOMO and TMEM147) and the PAT subcomplex (composed of WDR83OS/Asterix and CCDC47).

Genes annotated directly (2):
- ccdc47.S (coiled-coil domain containing 47 S homeolog): part of, ISS
- nomo3.L (NODAL modulator 3 L homeolog): part of, IEA

Identifier: GO:0160064
Synonyms: MPT complex
Parent terms: is a ER membrane insertion complex
